Testicular Neoplasms
Homo sapiens, Harmonizome dataset CTD Gene-Disease Associations

Link: http://ctdbase.org/detail.go?type=disease&acc=MESH:D013736
Set type: disease
Association: gene-disease associations by manual literature curation
Measurement: association by literature curation

Genes (298):
KITLG, DMRT1, ATF7IP, ERCC1, ERCC4, FASLG, CDKN1A, CDK2, TOP2A, BAK1, GADD45A, VEGFA, MYC, BCL2, GSTP1, TP53, AKT1, BAX, FOS, GJA1, CCNB1, SOD2, PARP1, CASP3, FAS,
AURKA, CTNNB1, NGF, JUN, MDM2, IGFBP4, GPX3, BCL2L1, F3, CAT, MGMT, BTG2, CCNA2, ID2, SERPINB2, FOSL1, CASP9, BTG1, IL6, CP, DDIT3, CASP8, GPX1, CDK1, EGFR,
CXCL8, TGFB1, BIRC3, TNFSF9, TIMP1, BAD, CCND1, VIM, IL1B, BBC3, MCL1, CEBPB, VCAM1, PRC1, TYMP, ODC1, BIRC2, IER3, CFLAR, RRM2, GSTM1, CYCS, NR1I2, MAPK3, HMMR,
CDK4, CCND3, PCNA, TNF, ABCB1, GCLC, SERPINE1, MAPK1, CYP1A1, ERBB2, CD274, LCN2, SP1, CCL2, CD44, BUB1B, NFKBIA, CYP2C9, TNFRSF10B, PRKCD, ABCC1, IL4, RELA, RFC5, RRM2B,
RBBP4, FDFT1, HMOX1, EGR2, GDF15, H2AX, CLU, ABCC2, HRAS, MFGE8, IFNG, CASP6, CDC20, BCAT1, THBS1, CDH1, TNFSF10, HSPA1A, EGR1, STAT3, CYP3A5, DNMT1, IRS1, IL2, CCNE1,
ANXA1, TAP1, MMP9, CHEK2, KLF2, EIF4EBP1, FCGR2B, WIF1, NQO1, SGK1, IL12B, CCND2, E2F1, MAPK14, EMP1, AKT2, CAV1, IGF1R, GUSB, XAF1, MAPK8, CASP1, GSK3B, PLAU, BSCL2,
CCNG2, CXCL5, SPP1, CEBPA, DIABLO, MT2A, BIRC5, CASP7, HDAC4, NOS2, HMGB2, G0S2, BIN1, RUNX3, TNFRSF1A, CDKN1B, CITED2, UBE2C, ERBB4, FCER1G, FSHR, MAP2K1, MKI67, CDKN2A, MMP1,
CCN2, APOBEC3C, NUDT15, INHBA, COL1A1, PTTG1, TRIM2, SRGN, RPS27L, PTEN, CYP1A2, SPON1, RB1, ABCC3, CTSL, CYP2E1, STAT1, CYP2C8, FGF2, CYP3A4, GADD45G, AK1, PRNP, MELK, TUBA4A,
ALDH1A1, ACKR3, CASP2, DUSP1, TGFBR2, IL1A, BNIP3, TNFAIP3, PLA2G4A, CDC25C, RAD51, HSPB1, PTGS2, PPARG, EPO, APAF1, CXCL10, HMGA2, C1QA, DONSON, ACTA2, ZMAT3, TERT, CCNG1, GADD45B,
NPPB, AXL, HIPK2, MAPK9, EXOC4, RUNX1, TNNI3, CYP2B6, ATP7A, SOCS1, RPL6, XRCC5, CCNB2, MGST1, CENPA, BIK, CEACAM1, EDNRB, TTK, ATF3, VCAN, WNT4, AKAP12, SDC1, CRYAB,
CD40LG, BDNF, CXCR4, PLAUR, KIF23, TRIB3, BUB3, ISG15, HGF, SFN, CD74, SESN1, CYP1B1, CHAC1, CST3, C3, CD14, TUBB, KANK1, DDIT4, LMNB1, BCL6, ESR1, RPS6KB1, FYN,
CAPN2, JCHAIN, RNF19B, TMPO, ABCC5, CD55, STK17A, SKP2, SOD1, GSTT2, CCAR1, SAT1, TYMS, NUSAP1, REV3L, G3BP1, MARCKS, PDK1, PTP4A1, NDUFS8, DCN, ICAM1, MCM5
